Organism: Drosophila melanogaster
Source: Alliance of Genome Resources disease annotations
Evidence codes: IEA electronic annotation

Associated genes (1):
- alpha-Cat (alpha Catenin): implicated via orthology, IEA based on CTNNA1 (Hsa), Ctnna1 (Mmu)

Disease: patterned macular dystrophy 2
A patterned macular dystrophy characterized by bilateral accumulation of pigmented or yellowish material at the level of the retinal pigment epithelium in lesions that resemble the wings of a butterfly that has material basis in heterozygous mutation in the CTNNA1 gene on chromosome 5q31.
Identifier: DOID:0060864
Synonyms: butterfly-shaped pigmentary macular dystrophy 2; butterfly-shaped pigmentary maculary dystrophy 2; MDPT2
Parent terms: is a patterned macular dystrophy
